Organism: Schizosaccharomyces pombe
Source: PomBase single-locus phenotype annotations

Genes whose perturbation gives this phenotype (12):
- cdc45 (DNA replication pre-initiation complex subunit Cdc45): sna41-928 (unknown, Not assayed or wild type, cell growth assay) PMID:16849602
- cds1 (replication checkpoint kinase cds1): cds1-T8A (amino_acid_mutation, Not assayed or wild type, Enzyme assay data) PMID:11313465; cds1-T8A,T11A (amino_acid_mutation, Not assayed or wild type, Western blot assay) PMID:16618806; cds1-T11A (amino_acid_mutation, Not assayed or wild type, Enzyme assay data) PMID:11313465
- ctf18 (Ctf18 RFC-like complex subunit Ctf18): ctf18delta (deletion, microscopy) PMID:18045993
- hsk1 (Dbf4(Dfp1)-dependent protein kinase Hsk1): hsk1-89 (amino_acid_mutation, Not assayed or wild type, Enzyme assay data) PMID:11359920
- mrc1 (claspin): mrc1delta (deletion, cell growth assay) PMID:16849602; mrc1delta (deletion, Enzyme assay data) PMID:22095079
- orc1 (origin recognition complex subunit Orc1): orp1-4 (unknown, Not assayed or wild type, cell growth assay) PMID:16849602
- pol1 (DNA-directed DNA polymerase alpha catalytic subunit POL1): pol1-ts13 (partial_amino_acid_deletion, Not assayed or wild type, Enzyme assay data) PMID:11027257
- rad17 (RFC-like checkpoint protein Rad17): rad17delta (deletion, Enzyme assay data) PMID:10683155
- rad3 (ATR checkpoint kinase Rad3): rad3delta (deletion, Western blot assay) PMID:16618806; rad3delta (deletion, Enzyme assay data) PMID:17189249
- spp2 (DNA primase large subunit Spp2): spp2-9 (unknown, Not assayed or wild type, Enzyme assay data) PMID:11027257; spp2delta (deletion, Enzyme assay data) PMID:11027257
- tel1 (ATM checkpoint kinase): tel1delta (deletion, Western blot assay) PMID:16618806
- tel2 (TTT co-chaperone complex LRR repeat subunit Tel2): tel2+ (wild_type, Knockdown, Enzyme assay data) PMID:17189249

Phenotype: decreased protein kinase activity during cellular response to hydroxyurea
A molecular function phenotype in which the observed rate of a protein kinase activity is decreased during a cellular response to hydroxyurea.
Identifier: FYPO:0002097
Synonyms: decreased protein kinase activity during cellular response to HU; reduced protein kinase activity during cellular response to HU; reduced protein kinase activity during cellular response to hydroxyurea
Parent terms: is a decreased protein kinase activity
